Organism: Homo sapiens
Source: Probes & Drugs

Targets (5):
- TGR: biochemical pActivity 5.05
- RORC (RAR related orphan receptor C): biochemical pActivity 4.45
- KMT2A (lysine methyltransferase 2A): biochemical pActivity 5.0
- GPR55 (G protein-coupled receptor 55): biochemical pActivity 5.78
- MEN1 (menin 1): biochemical pActivity 5.0

Compound: PD226455
